gastrulation
Sus scrofa, Gene Ontology annotations

A complex and coordinated series of cellular movements that occurs at the end of cleavage during embryonic development of most animals. The details of gastrulation vary from species to species, but usually result in the formation of the three primary germ layers, ectoderm, mesoderm and endoderm.

Identifier: GO:0007369
Parent terms: is a embryonic morphogenesis
Child terms with annotated genes: gastrulation with mouth forming second (3); formation of primary germ layer (53); cell migration involved in gastrulation (1); convergent extension involved in gastrulation (1)
Aspect: biological process
Evidence codes: IEA electronic annotation

Genes annotated directly (3):
- MESP1 (mesoderm posterior bHLH transcription factor 1): involved in, IEA
- SMAD2 (SMAD family member 2): involved in, IEA
- LMBRD1 (LMBR1 domain containing 1): involved in, IEA

Further genes annotated to more specific terms (55):
- AHDC1 (AT-hook DNA binding motif containing 1)
- ATOH8 (atonal bHLH transcription factor 8)
- BRD3 (bromodomain containing 3)
- COL11A1 (collagen type XI alpha 1 chain)
- COL12A1 (collagen type XII alpha 1 chain)
- COL4A2 (collagen type IV alpha 2 chain)
- COL6A1 (collagen type VI alpha 1 chain)
- CRB2 (crumbs cell polarity complex component 2)
- CTR9 (CTR9 homolog, Paf1/RNA polymerase II complex component)
- DUSP1 (dual specificity phosphatase 1)
- DUSP2 (dual specificity phosphatase 2)
- DUSP4 (dual specificity phosphatase 4)
- DUSP5 (dual specificity phosphatase 5)
- EOMES (eomesodermin)
- FN1 (fibronectin 1)
- FOXC1 (forkhead box C1)
- HMGA2 (high mobility group AT-hook 2)
- HOXA11 (homeobox A11)
- INHBA (inhibin subunit beta A)
- ITGA2 (integrin subunit alpha 2)
- ITGA3 (integrin subunit alpha 3)
- ITGA5 (integrin subunit alpha 5)
- ITGA7 (integrin subunit alpha 7)
- ITGA8 (integrin subunit alpha 8)
- ITGAV (integrin subunit alpha V)
- ITGB1 (integrin subunit beta 1)
- ITGB2 (integrin subunit beta 2)
- ITGB3 (integrin subunit beta 3)
- ITGB5 (integrin subunit beta 5)
- KDM6B (lysine demethylase 6B)
- LAMA3 (laminin subunit alpha 3)
- LAMB1 (laminin subunit beta 1)
- LAMB3 (laminin subunit beta 3)
- LEO1 (LEO1 homolog, Paf1/RNA polymerase II complex component)
- LHX1 (LIM homeobox 1)
- MESP2 (mesoderm posterior bHLH transcription factor 2)
- MIXL1 (Mix paired-like homeobox)
- MMP14 (matrix metallopeptidase 14)
- MMP15 (matrix metallopeptidase 15)
- MMP2 (matrix metallopeptidase 2)
- MMP8 (matrix metallopeptidase 8)
- MMP9 (matrix metallopeptidase 9)
- MSGN1 (mesogenin 1)
- NODAL (nodal growth differentiation factor)
- NPHP3 (nephrocystin 3)
- PRICKLE1 (prickle planar cell polarity protein 1)
- SETD2 (SET domain containing 2, histone lysine methyltransferase)
- SIX2 (SIX homeobox 2)
- SNAI1 (snail family transcriptional repressor 1)
- SOX17 (SRY-box transcription factor 17)
- SOX7 (SRY-box transcription factor 7)
- TAF10 (TATA-box binding protein associated factor 10)
- TBX19 (T-box transcription factor 19)
- TGFB2 (transforming growth factor beta 2)
- VTN (vitronectin)
